Organism: Mus musculus
Source: singleCellBase
Tissue: Brain

Markers, PMID 30872278 (3):
- Pnoc (prepronociceptin)
- Gata2 (GATA binding protein 2)
- Tal2 (T cell acute lymphocytic leukemia 2)

Cell type: Rostral thalamic neuronal precursor, Brain
Papers: Defining developmental diversification of diencephalon neurons through single cell gene expression profiling
